Term: blood platelet disease
Species: Homo sapiens
Database: DISEASES (Jensen lab), knowledge channel; confidence from 1 to 5
Description: A blood coagulation disease that is characterized by an abnormal increase or decrease in platelets or platelet dysfunction.
Identifier: DOID:2218
Synonyms: blood platelet disorder; blood platelet disorders; platelet disorder; platelet-type bleeding disorder; thrombocytopathy
Parent terms: is a hemorrhagic disease
Child terms with annotated genes: Stormorken syndrome (1); MYH-9 related disease (1); gray platelet syndrome (2); platelet-type bleeding disorder 11 (1); von Willebrand's disease (1); thrombocytopenia (20); Bernard-Soulier syndrome (3); Glanzmann thrombasthenia 1 (2); platelet storage pool deficiency (11); thrombocytosis (5)

Genes annotated directly: confidence 5, MedlinePlus (7):
GP6, ITGA2B, ITGB3, KAT6B, MYH9, NBEAL2, STIM1

Further genes annotated to more specific terms (39):
- ADAMTS13 (ADAM metallopeptidase with thrombospondin type 1 motif 13)
- AP3B1 (adaptor related protein complex 3 subunit beta 1)
- AP3D1 (adaptor related protein complex 3 subunit delta 1)
- ARHGAP32 (Rho GTPase activating protein 32)
- BLOC1S3 (biogenesis of lysosomal organelles complex 1 subunit 3)
- BLOC1S5 (biogenesis of lysosomal organelles complex 1 subunit 5)
- BLOC1S6 (biogenesis of lysosomal organelles complex 1 subunit 6)
- BSX (brain specific homeobox)
- C1GALT1C1 (C1GALT1 specific chaperone 1)
- C3 (complement C3)
- CALR (calreticulin)
- CD46 (CD46 molecule)
- CFB (complement factor B)
- CFH (complement factor H)
- CFHR1 (complement factor H related 1)
- CFHR3 (complement factor H related 3)
- CFHR5 (complement factor H related 5)
- CFI (complement factor I)
- DGKE (diacylglycerol kinase epsilon)
- DTNBP1 (dystrobrevin binding protein 1)
- ETS1 (ETS proto-oncogene 1, transcription factor)
- FLI1 (Fli-1 proto-oncogene, ETS transcription factor)
- GATA1 (GATA binding protein 1)
- GP1BA (glycoprotein Ib platelet subunit alpha)
- GP1BB (glycoprotein Ib platelet subunit beta)
- GP9 (glycoprotein IX platelet)
- HPS1 (HPS1 biogenesis of lysosomal organelles complex 3 subunit 1)
- HPS3 (HPS3 biogenesis of lysosomal organelles complex 2 subunit 1)
- HPS4 (HPS4 biogenesis of lysosomal organelles complex 3 subunit 2)
- HPS5 (HPS5 biogenesis of lysosomal organelles complex 2 subunit 2)
- HPS6 (HPS6 biogenesis of lysosomal organelles complex 2 subunit 3)
- JAK2 (Janus kinase 2)
- MPL (MPL proto-oncogene, thrombopoietin receptor)
- NRGN (neurogranin)
- RBM8A (RNA binding motif protein 8A)
- TET2 (tet methylcytosine dioxygenase 2)
- THBD (thrombomodulin)
- THPO (thrombopoietin)
- VWF (von Willebrand factor)
